# carveol

Organism: Homo sapiens
Source: Probes & Drugs

Targets (4):
- FTL (ferritin light chain): biochemical pActivity 4.6
- TP53 (tumor protein p53): biochemical pActivity 8.1
- TRPV3 (transient receptor potential cation channel subfamily V member 3): activator
- TSHR (thyroid stimulating hormone receptor): biochemical pActivity 7.1
